interleukin-12 receptor activity
Mus musculus, Gene Ontology annotations

Combining with interleukin-12 and transmitting the signal from one side of the membrane to the other to initiate a change in cell activity.

Identifier: GO:0016517
Synonyms: IL-12 receptor activity; IL-12R
Parent terms: is a cytokine receptor activity
Aspect: molecular function
Evidence codes: IEA electronic annotation; ISO sequence orthology

Genes annotated directly (2):
- Il12rb1 (interleukin 12 receptor, beta 1): contributes to, ISO | enables, ISO
- Il12rb2 (interleukin 12 receptor, beta 2): enables, ISO; IEA
